# exoribonuclease activator activity

Organism: Saccharomyces cerevisiae S288C
Source: Gene Ontology annotations
Aspect: molecular function
Evidence codes: IDA direct assay

Binds to and increases the activity of an exoribonuclease.

Genes annotated directly (1):
- DCS1 (5'-(N(7)-methyl 5'-triphosphoguanosine)-(mRNA) diphosphatase): enables, IDA PMID:22570495

Identifier: GO:0044692
Parent terms: is a ribonuclease activator activity
